# Waxy flexibility

Organism: Homo sapiens
Source: DisGeNET, curated associations
Class: Sign or Symptom

Associated genes (15):
- ADORA1 (adenosine A1 receptor): score 0.30; CTD; 1 papers
- AGT (angiotensinogen): score 0.30; CTD; 1 papers
- CALCA (calcitonin related polypeptide alpha): score 0.30; CTD; 3 papers
- CCK (cholecystokinin): score 0.30; CTD; 2 papers
- CNR1 (cannabinoid receptor 1): score 0.30; CTD; 1 papers
- DRD1 (dopamine receptor D1): score 0.30; CTD; 3 papers
- DRD2 (dopamine receptor D2): score 0.30; CTD; 4 papers
- FYN (FYN proto-oncogene, Src family tyrosine kinase): score 0.30; CTD; 1 papers
- GCG (glucagon): score 0.30; CTD; 1 papers
- NTS (neurotensin): score 0.30; CTD; 1 papers
- POMC (proopiomelanocortin): score 0.30; CTD; 2 papers
- PRL (prolactin): score 0.30; CTD; 1 papers
- TH (tyrosine hydroxylase): score 0.30; CTD; 2 papers
- TRH (thyrotropin releasing hormone): score 0.30; CTD; 1 papers
- PPP1R1B (protein phosphatase 1 regulatory inhibitor subunit 1B): score 0.30; CTD; 1 papers

UMLS: C0233612
